Organism: Arabidopsis thaliana
Source: Gene Ontology annotations
Aspect: biological process
Evidence codes: IEA electronic annotation

Genes annotated directly: involved in, IEA (6):
- AT1G30820 (CTP synthase family protein)
- AT2G34890 (CTP synthase family protein)
- AT3G18680 (Amino acid kinase family protein)
- AT4G02120 (CTP synthase family protein)
- AT4G20320 (CTP synthase family protein)
- emb2742 (CTP synthase family protein)

GO term: 'de novo' CTP biosynthetic process
The chemical reactions and pathways resulting in the formation of cytidine 5'-triphosphate (CTP) from simpler components.
Identifier: GO:0044210
Synonyms: 'de novo' cytidine 5'-triphosphate biosynthetic process
Parent terms: is a CTP biosynthetic process
